GO term: chromosome separation
Species: Canis lupus familiaris
Database: Gene Ontology annotations
Description: The cell cycle process in which paired chromosomes are detached from each other. Chromosome separation begins with the release of cohesin complexes from chromosomes; in budding yeast, this includes the cleavage of cohesin complexes along the chromosome arms, followed by the separation of the centromeric regions. Chromosome separation also includes formation of chromatid axes mediated by condensins, and ends with the disentangling of inter-sister catenation catalyzed by topoisomerase II (topo II).
Identifier: GO:0051304
Parent terms: is a cell cycle process; part of chromosome segregation
Child terms with annotated genes: mitotic sister chromatid separation (3); meiotic chromosome separation (2)
Aspect: biological process
Evidence codes: IEA electronic annotation

Genes annotated directly: involved in, IEA (4):
TOP3A, SMARCAD1, CENATAC, RECQL5

Further genes annotated to more specific terms (5):
ESPL1, LOC100684931, M1AP, NCAPH2, TEX14
